Organism: Homo sapiens
Source: ChEA3 tissue library, fibroblast
Content: genes co-expressed with the factor in samples of this tissue

Co-expressed genes (300):
SCAF1 ZNF865 KLF16 UBALD1 ERF TSC22D4 MAP7D1 REXO1 GNB2 BCAR1 CIC SLC2A4RG ARHGDIA NCOR2 MGRN1 MED25 SF3A2 PPP6R1 PRR12 SYDE1 PIP5K1C FBRS USF2 CEP170B CAPN15
PNPLA6 RAVER1 DAPK3 INF2 ZNF787 NELFB SCRIB INTS1 TBC1D10B MLLT1 ZNF598 ZDHHC8 RPTOR FZR1 PPDPF BTBD2 LMF2 AP2A1 ANAPC2 LRFN4 PRKCSH DGKZ TGFB1 RAI1 GRINA
SORBS3 HOMER3 FSCN1 PCNX3 WIZ SYMPK PTMS CIZ1 TMEM240 ZNF358 CDC42EP1 CLPTM1 ATN1 AKT1S1 PPP1R9B PRKACA PPP1R12C TNRC18 PIEZO1 HSF1 EPN1 MAP2K2 BAG6 SLC4A2 PLEC
RAB35 GRK2 BCL9L TMEM259 ZNF777 ZMIZ2 GNA11 TMEM250 PPP1R18 AP2A2 RPS6KA4 ATAD3A SCAMP4 SKI ZYX TTYH3 RABL6 CSNK1G2 GIPC1 CTDNEP1 EHD1 FURIN PRR14 CARM1 U2AF2
UPF1 RIN3 SBNO2 MAPKAPK2 GNAI2 KLC2 MINK1 RBM42 DVL1 NACC1 SCYL1 MYO9B HGS PLEKHM2 XAB2 CLSTN1 MGAT4B TRAF7 PHRF1 CASKIN2 EVA1B SART1 CENPB ATXN2L TELO2
GSK3A KMT2B RAB11FIP3 STRN4 ZNF205 EMILIN1 SLC9A1 PRRC2A TLE5 PLXNB2 ARHGAP23 CLIP2 UBXN6 CLUH SLC38A10 FBRSL1 SRRT CPSF1 H2AX HNRNPUL2-BSCL2 MTA1 ZBTB7B SLC16A3 ARHGEF1 RAB5C
ZNF653 NUCB1 CRTC2 MBOAT7 LZTS2 SYVN1 RAPGEF1 SRC CUEDC1 MED15 NLGN2 ZBTB45 NIBAN2 TFE3 PGAP6 EML3 RIPOR1 MARK4 ACTN4 POFUT2 TAOK2 CHERP MGAT1 ATG2A VARS1
SSBP4 MEF2D DNM2 KCTD17 GPC1 EHBP1L1 ABHD17A ATP13A1 SF1 CPTP PWWP2B RARA ABCA2 GTPBP6 TBKBP1 TNK2 ABCD1 EVI5L SLC66A2 WDTC1 CNOT3 CACTIN SGTA MED16 SCARF2
RAB1B PKN1 TMEM184B MOGS ABL1 GAS2L1 PACS1 DCAF15 IQSEC1 FLNA UBA1 SDF4 RFNG VASN IRAK1 PTPN23 KHSRP SEC16A RAB11FIP5 MEPCE RPL28 COL6A2 TRIP6 FKBP8 MYPOP
ENTREP3 MYO1C BAHCC1 RAB11B VPS37C ANKRD52 ULK1 CCAR2 CORO1B CSNK1D STX5 FOXP4 SLC38A12 CTDSP1 DAB2IP FLII AKT1 KIFC3 MBD3 TMUB1 CAPN1 DLGAP4 RRBP1 CTXN1 ATXN7L3
FKBP10 DRAP1 PIK3R2 KLHL17 PTPA CCDC85B ZBTB12 SPINDOC ZC3H7B FLNC FBXW5 CD81 MICALL1 SH3GL1 TBC1D9B PLXND1 ZNF282 SRCAP GAK HDAC7 CNOT12 MAFK KDELR1 RANGAP1 OR4G2P
INTS15 G6PD MIB2 RP11-430H12.2 ELK1 TCF3 GJD3 PTBP1 PTOV1 SMTN EHD2 DVL3 CBARP CDC42BPB TRIM8 RING1 BAX LRP10 LASP1 FBXL19 RELA RNF126 CDC37 OR4G4P OSBPL5

Transcription factor: ZNF628 (zinc finger protein 628)
